RPS15A
Homo sapiens, Enrichr library huMAP

Set type: proteins that physically interact with the named protein or belong to its complex
Resource: http://proteincomplexes.org/

Genes (11):
DDX47, RPS5, RPL3, RPS9, RIOX2, G3BP1, RPL21, PES1, RPF2, FAU, RPL27A
